GO term: eosinophil degranulation
Species: Canis lupus familiaris
Database: Gene Ontology annotations
Description: The regulated exocytosis of secretory granules containing preformed mediators such as major basic protein, eosinophil peroxidase, and eosinophil cationic protein by an eosinophil.
Identifier: GO:0043308
Synonyms: eosinophil granule exocytosis
Parent terms: is a leukocyte degranulation; part of eosinophil activation involved in immune response; part of eosinophil mediated immunity
Aspect: biological process
Evidence codes: ISS sequence or structural similarity

Genes annotated directly (1):
- CCL3 (chemokine (C-C motif) ligand 3): involved in, ISS
